Organism: Mus musculus (genes given as human orthologs)
Source: Harmonizome dataset MPO Gene-Phenotype Associations
Set type: phenotype
Association: gene-phenotype associations from phenotyping studies of knockout mice
Measurement: association by various assays depending on phenotype

Genes (36):
- NR2F1 (nuclear receptor subfamily 2 group F member 1)
- SEMA3B (semaphorin 3B)
- GLI3 (GLI family zinc finger 3)
- TMEM67 (transmembrane protein 67)
- NRP2 (neuropilin 2)
- TSKU (tsukushi, small leucine rich proteoglycan)
- NDST1 (N-deacetylase and N-sulfotransferase 1)
- MARCKS (myristoylated alanine rich protein kinase C substrate)
- EBF1 (EBF transcription factor 1)
- MAPK8IP3 (mitogen-activated protein kinase 8 interacting protein 3)
- ARHGAP35 (Rho GTPase activating protein 35)
- TUBB3 (tubulin beta 3 class III)
- EMX2 (empty spiracles homeobox 2)
- PLXNA4 (plexin A4)
- EFNB2 (ephrin B2)
- EPHA4 (EPH receptor A4)
- SEMA3F (semaphorin 3F)
- DRAXIN (dorsal inhibitory axon guidance protein)
- APP (amyloid beta precursor protein)
- HESX1 (HESX homeobox 1)
- BHLHE22 (basic helix-loop-helix family member e22)
- KLF7 (KLF transcription factor 7)
- EPHB2 (EPH receptor B2)
- FZD3 (frizzled class receptor 3)
- VAX1 (ventral anterior homeobox 1)
- TUBB2B (tubulin beta 2B class IIb)
- ITSN1 (intersectin 1)
- NR2E1 (nuclear receptor subfamily 2 group E member 1)
- CABLES1 (Cdk5 and Abl enzyme substrate 1)
- CELSR3 (cadherin EGF LAG seven-pass G-type receptor 3)
- NTN1 (netrin 1)
- HTT (huntingtin)
- FBXO45 (F-box protein 45)
- ARHGAP5 (Rho GTPase activating protein 5)
- MAP3K12 (mitogen-activated protein kinase kinase kinase 12)
- MYCBP2 (MYC binding protein 2)

Gene list: abnormal ventral commissure morphology
any structural anomaly of the fiber tracts that connect the ventral region of the two cerebral hemispheres and span the longitudinal fissure, including the anterior and the habenular commissures (Mammalian Phenotype Ontology, MP_0008220)
Link: http://www.informatics.jax.org/searches/Phat.cgi?id=MP:0008220
